Gene list: ZMAT1 human tf ARCHS4 coexpression
Species: Homo sapiens
Database: Enrichr library ARCHS4 TFs Coexp
Set type: genes whose expression correlates most with the named gene across public RNA-seq samples
Resource: http://amp.pharm.mssm.edu/archs4

Genes (299):
INTU, SH2D1A, IFT88, RP11-153M7.3, TMEM221, RPL35AP26, RP11-98J23.2, CHD9, CLK4, PAXBP1, CARF, RPL23P10, MYT1L, NEK5, GTF2IRD2, EXOC6, SOBP, PNPLA1, HES5, TLCD4-RWDD3, ANKRD36B, PTGR2, GHSR, MAGOH2P, RPL5P15,
RPL21P120, TANK, TDG, PLEKHD1, RNFT2, HTR3B, RPL7P55, NONOP2, KIR3DX1, LZTFL1, CSTL1, AHSA2P, FAM228B, SENP7, ZNF419, SP4, WBP2NL, ZNF37BP, UBE2HP1, RP4-635E18.9, SLC13A4, RP11-284B18.3, SLC9A4, FSIP2, RPL5P30,
SFT2D2, ZBTB20, GUSBP3, TCEAL4, NRIP1, CHM, ZNF471, DCLK2, MAML3, ZNF793, BAZ2B, ODF2L, SREK1, C8orf34, MIPOL1, MAS1, RHBDL2, RP11-848P1.9, RBBP6, SCRN2, N4BP2L2, SLC36A4, CTSO, DISP2, FYTTD1,
NACAP8, CELF2, CH17-39B16.5, ST6GAL2, B3GNT5, MYO18A, MAB21L3, SMIM19, DUSP15, GUSBP2, SEPTIN10P1, CEP290, RIMKLB, TBCK, MYCN, GYG2P1, SUZ12P1, FOS, GMPSP1, RPS15AP5, EGFEM1P, CCDC171, KMT2E, ELP4, PPARA,
CCDC88A, CLK1, OR7D2, RP11-43D4.2, ABHD17AP3, CCDC34, CDH12P3, GOLGA8J, RP11-130L8.3, ZNF785, ZNF674, ZNF829, RPS23P2, RPL7P17, PDCD6IPP2, TCF4, DUSP1, AC105052.1, IGFL4, AL353662.1, RP11-296O14.1, AC007040.11, RP11-756P10.3, DRC8, CD164,
TTC3, GK5, AC025750.7, LRRC37A2, IRX2-DT, SLFN12L, FBXO48, ZNF280D, ZNF849P, SLITRK5, CDHR4, HES2, BMPR1AP2, ANKRD36, DDX60L, PRPF38B, MDM4, OR7E13P, AGBL1, SIGLEC8, CH17-39B16.1, PMS1, ZNF292, ADAMTSL3, RP11-974F13,
FEM1B, SHC1P2, ZNF786, LUC7L3, AC010886.2, SRGAP3, ZBTB8B, PPWD1, AFF3, RP11-686D22.7, VAX1, AP000347.2, ANKRD12, CXADRP2, RYR3, C2orf81, CFAP36, PARP15, TMED7, RP11-761N21.2, MTX3, GLYATL1P4, SLC12A6, USHBP1, FAM90A2P,
ZNF852, TMED11P, MBD5, NRDE2, RP11-270M14.1, GKAP1, MSI2, SIX3, FZD3, HELB, RP11-182N22.7, GS1-531I17.3, ANKRD36C, PGM5P2, TTLL7, ZSCAN30, ZMYND11, PACRG, RPS6P20, DYNC2I1, RP11-211A18.1, LUZP6, THAP12, PNISR, ZNF611,
ATP13A5, RP11-124L9.1, LYRM7, ASB3, RP11-624L12.1, IQCN, RIF1, ZNF527, GPR155, CDH12P4, CNTN4, ZC3H12D, ACTG1P17, GCFC2, ASTN2, IQCF3, MAGI2, SCN3A, CNTRL, BDH1, TAS2R4, ID4, ZC3H6, PRRC2C, ZNF334,
STAU2, SCHIP1, PTCHD1, CLDN9, FAM90A1, ATP8A2P3, TLL2, DIP2A, ZNF8, ZNF844, RP11-206L10.8, ZNF709, RP11-570L14.1, PMS2P5, NEDD4, NXNL2, CSTPP1, KIAA1328, SNX29P1, GATAD1, CEACAM22P, TTC14, ZNF716, TMEM212, STARD9,
RNPC3, RPL21P131, DTX3, ARHGEF38, RIMBP3B, HTN3, KLHL12, CTD-2027I19.2, RP11-430C1.2, ZNF470, RPS2P48, PHIP, KAT6B, RP11-123C21.2, GTF2A1, SPMIP8, SMARCA2, TCHHL1, PIAS2, RP5-890O15.3, SRSF11, ZDHHC21, CDH12P1, FMO9P, RP11-972K6.1,
SLC30A2, RRN3P1, RP3-449O17.1, DYNLT5, FRK, PREPL, MYO16, ST3GAL5, POU3F3, TPGS1, NTN5, RPS27P20, LILRA2, C5AR2, RPS27P23, MGAT4EP, SULT1B1, EMSY, MRTFA, SLC35G2, SH3YL1, RP11-159F24.2, SOX2, AC156455.2
